Organism: Homo sapiens
Source: Harmonizome dataset HPO Gene-Disease Associations
Set type: phenotype
Association: gene-phenotype associations by mapping disease genes to disease phenotypes
Measurement: association by data aggregation

Genes (28):
- ASAH1 (N-acylsphingosine amidohydrolase 1)
- BICD2 (BICD cargo adaptor 2)
- BIN1 (bridging integrator 1)
- CAV3 (caveolin 3)
- CFL2 (cofilin 2)
- CHKB (choline kinase beta)
- CHRNA1 (cholinergic receptor nicotinic alpha 1 subunit)
- CHRNB1 (cholinergic receptor nicotinic beta 1 subunit)
- CHRND (cholinergic receptor nicotinic delta subunit)
- CHRNE (cholinergic receptor nicotinic epsilon subunit)
- DAG1 (dystroglycan 1)
- DMD (dystrophin)
- DNA2 (DNA replication helicase/nuclease 2)
- DNAJB6 (DnaJ heat shock protein family (Hsp40) member B6)
- DOK7 (docking protein 7)
- FKTN (fukutin)
- GATM (glycine amidinotransferase)
- GFPT1 (glutamine--fructose-6-phosphate transaminase 1)
- MUSK (muscle associated receptor tyrosine kinase)
- PLEC (plectin)
- PNPLA2 (patatin like domain 2, triacylglycerol lipase)
- POMGNT1 (protein O-linked mannose N-acetylglucosaminyltransferase 1 (beta 1,2-))
- RAPSN (receptor associated protein of the synapse)
- SGCG (sarcoglycan gamma)
- TK2 (thymidine kinase 2)
- TPM2 (tropomyosin 2)
- TRIM32 (tripartite motif containing 32)
- TRPV4 (transient receptor potential cation channel subfamily V member 4)

Gene list: gowers sign
A phenomenon whereby patients are not able to stand up without the use of the hands owing to weakness of the proximal muscles of the lower limbs. (Human Phenotype Ontology, HP_0003391)
Link: http://compbio.charite.de/hpoweb/showterm?id=HP:0003391
